autosomal dominant nonsyndromic deafness 68
Xenopus laevis, Alliance of Genome Resources disease annotations

An autosomal dominant nonsyndromic deafness that has material basis in mutation in the HOMER2 gene on chromosome 15q25.

Identifier: DOID:0110589
Synonyms: autosomal dominant deafness 68; AUTOSOMAL DOMINANT NONSYNDROMIC HEARING LOSS 68; DFNA68; HOMER2-related condition
Parent terms: is a autosomal dominant nonsyndromic deafness
Evidence codes: IEA electronic annotation

Associated genes (2):
- homer2.S (homer scaffold protein 2 S homeolog): implicated via orthology, IEA based on HOMER2 (Hsa)
- homer2.L (homer scaffold protein 2 L homeolog): implicated via orthology, IEA based on HOMER2 (Hsa)
